api5
Homo sapiens, Harmonizome dataset GeneRIF Biological Term Annotations

apoptosis inhibitor 5. This gene encodes an apoptosis inhibitory protein whose expression prevents apoptosis after growth factor deprivation. This protein suppresses the transcription factor E2F1-induced apoptosis and also interacts with, and negatively regulates Acinus, a nuclear factor involved in apoptotic DNA fragmentation. Its depletion enhances the cytotoxic action of the chemotherapeutic drugs. Multiple alternatively spliced transcript variants encoding different isoforms have been identified. [provided by RefSeq, Aug 2011] (NCBI Entrez Gene Database, 8539)

Set type: biological term
Association: gene-biological term associations from literature-supported statements describing functions of genes
Measurement: association by literature curation

Genes (11):
API5 E2F1 IRS1 KRAS MAPK7 MIR1-1 MIR143 MIR145 MIR224 NFKB1 PIM2
